# Chromosome 6

Organism: Gallus gallus
Source: miEAA, miRBase Chromosomes mature

microRNAs (24):
gga-miR-107-3p gga-miR-1815 gga-miR-1726 gga-miR-1590 gga-miR-1772-5p gga-miR-1772-3p gga-miR-146b-5p gga-miR-12280-3p gga-miR-12280-5p gga-miR-6694-3p gga-miR-7472-3p gga-miR-1624 gga-miR-6577-3p gga-miR-202-3p gga-miR-146b-3p gga-miR-1579 gga-miR-7472-5p gga-miR-6577-5p gga-miR-107-5p gga-miR-6604-5p gga-miR-3537 gga-miR-1674 gga-miR-202-5p gga-miR-6657-3p
